Disease: pituitary adenoma 5
Species: Homo sapiens
Database: Alliance of Genome Resources disease annotations
Description: A pituitary adenoma characterized by development of different types of familial or sporadic pituitary adenomas that has material basis in heterozygous mutation in the CDH23 gene on chromosome 10q22.1.
Identifier: DOID:0112008
Synonyms: PITA5; pituitary adenoma 5, multiple types
Parent terms: is a pituitary adenoma
Evidence codes: IAGP association of genotype and phenotype

Associated genes (1):
- CDH23 (cadherin related 23): implicated, IAGP
